Organism: Homo sapiens
Source: Orphanet rare diseases and associated genes

Associated genes (1):
- NAGLU (N-acetyl-alpha-glucosaminidase): disease-causing germline mutation(s) (loss of function), PMID:16151907

Disease: Sanfilippo syndrome type B
Identifier: ORPHA:79270
Parent terms: is a Mucopolysaccharidosis type 3
